Set: Secretory Progenitor Cell Large Intestine Human
Species: Homo sapiens
Database: Enrichr library CellMarker 2024
Set type: marker genes of a cell type
Resource: http://bio-bigdata.hrbmu.edu.cn/CellMarker/

Genes (15):
- STAB1 (stabilin 1)
- PLXND1 (plexin D1)
- WASHC1 (WASH complex subunit 1)
- NRIP2 (nuclear receptor interacting protein 2)
- SYNE1 (spectrin repeat containing nuclear envelope protein 1)
- MECOM (MDS1 and EVI1 complex locus)
- ARHGAP4 (Rho GTPase activating protein 4)
- L3MBTL2 (L3MBTL histone methyl-lysine binding protein 2)
- MBTPS1 (membrane bound transcription factor peptidase, site 1)
- FSCN1 (fascin actin-bundling protein 1)
- SFXN1 (sideroflexin 1)
- ITGAX (integrin subunit alpha X)
- TYMP (thymidine phosphorylase)
- YARS1 (tyrosyl-tRNA synthetase 1)
- PJA1 (praja ring finger ubiquitin ligase 1)
